Organism: Homo sapiens
Source: Harmonizome dataset HuBMAP ASCT+B Annotations
Set type: cell type
Association: gene-cell type associations from curated genetic association studies
Measurement: association by various assays and literature curation

Genes (9):
CCL5, DUSP2, CD38, GZMH, GZMK, CD4, KLRG1, CD8A, IL32

Gene set: Blood_CT2_mature CD8 T cell
Link: http://purl.obolibrary.org/obo/CL_0002437
